Organism: Mus musculus
Source: Gene Ontology annotations
Aspect: biological process
Evidence codes: IEA electronic annotation; ISO sequence orthology

Genes annotated directly (1):
- Rap1gap (Rap1 GTPase-activating protein): involved in, ISO; IEA

GO term: negative regulation of thyroid gland epithelial cell proliferation
Any process that stops, prevents or reduces the frequency, rate or extent of thyroid gland epithelial cell proliferation.
Identifier: GO:1904442
Synonyms: down regulation of thyroid gland epithelial cell proliferation; down-regulation of thyroid gland epithelial cell proliferation; downregulation of thyroid gland epithelial cell proliferation
Parent terms: is a negative regulation of epithelial cell proliferation; is a negative regulation of developmental process; is a negative regulation of multicellular organismal process; is a regulation of thyroid gland epithelial cell proliferation
Regulates: negatively regulates thyroid gland epithelial cell proliferation
